# HP_DECREASED_TOTAL_B_CELL_COUNT

Organism: Homo sapiens
Source: MSigDB 2026.2.Hs, Human Phenotype Ontology

Decreased total B cell count. The absolute number of B cells in the blood, per microlitre is below the lower limit of normal of the reference range for the appropriate sex and age-group. [https://orcid.org/0000-0002-0736-9199, PMID:32569607]

Members (63):
ADA, AK2, TLR8, RIPK1, PTPRC, POMP, PIK3CD, MYD88, FLVCR1, FLT3LG, STAT1, JAK3, DCLRE1C, PTCRA, PIK3R1, KNSTRN, TCF3, DCLRE1B, COPZ1, ITPR3, RAG2, ATP11A, POLD1, IGHM, RFX5,
NBN, BTK, IKZF3, WDR1, ICOS, IL2RA, UNC119, SYK, CD79B, SASH3, IRF4, RAC2, NHEJ1, ALG12, ARHGEF1, LRBA, IKBKG, MYSM1, MCM10, B2M, FCHO1, DOCK8, ZBTB24, IKZF1, GFI1,
PRKDC, CD40LG, GATA2, NFKB2, FNIP1, RNU6ATAC, IVNS1ABP, COPG1, REL, PRIM1, TRNT1, MAP3K14, RAG1

Exact source: HP:0010976
